GO term: basolateral plasma membrane
Species: Homo sapiens
Database: Gene Ontology annotations
Description: The region of the plasma membrane that includes the basal end and sides of the cell. Often used in reference to animal polarized epithelial membranes, where the basal membrane is the part attached to the extracellular matrix, or in plant cells, where the basal membrane is defined with respect to the zygotic axis.
Identifier: GO:0016323
Parent terms: is a plasma membrane region; part of basal plasma membrane
Aspect: cellular component
Evidence codes: EXP inferred from experiment; IBA biological aspect of ancestor; IDA direct assay; IEA electronic annotation; IMP mutant phenotype; ISS sequence or structural similarity; NAS non-traceable author statement; TAS traceable author statement

Genes annotated directly (155):
- SLC19A1: is active in, IBA | located in, IDA (part of trophoblast cell) PMID:10787414; IDA (part of retinal pigment epithelial cell) PMID:31791063; ISS (part of epithelial cell of proximal tubule; part of epithelial cell of distal tubule; part of hepatocyte); IEA
- SLC9A2: located in, NAS PMID:34108458
- SLC51B: is active in, IBA | located in, IDA (part of hepatocyte; part of cholangiocyte; part of epithelium of intestinal villus) PMID:16317684; IEA
- SLC5A6: located in, ISS (part of brain microvascular endothelial cell; part of endothelial blood brain barrier) PMID:25809983
- LEPR: located in, EXP PMID:19159218; IEA
- SLC4A11: is active in, IBA | located in, TAS PMID:15525507; IDA (part of inner medullary collecting duct) PMID:17715183; IDA PMID:23813972; IEA; 1 more
- CD81: located in, IDA PMID:20375010; IEA
- LPO: located in, IDA (part of trachea) PMID:19059195
- SLC29A1: located in, IDA PMID:12527552; IDA PMID:23639800; IEA
- SLC29A2: is active in, IBA | located in, IDA PMID:12527552; IEA
- SLC51A: is active in, IDA (part of hepatocyte; part of cholangiocyte; part of epithelium of intestinal villus) PMID:16317684 | located in, IEA
- CTNNB1: located in, IDA (part of intestinal epithelial cell; existence overlaps establishment of epithelial cell apical/basal polarity; existence overlaps gland morphogenesis; part of intestinal gland) PMID:24862762; IEA
- CHP1: located in, NAS PMID:34108458; NAS PMID:35613257
- BEST1: located in, IDA PMID:11050159; IDA PMID:19853238; IDA PMID:21330666; IDA PMID:26200502; 1 more
- SLC7A1 (solute carrier family 7 member 1): located in, IDA PMID:11891586; IDA (part of retinal pigment epithelial cell) PMID:31791063
- AJAP1: located in, IDA (part of polarized epithelium) PMID:16707570; IEA
- CLDN17: located in, EXP PMID:20375010; IEA
- NDRG4: located in, IDA (part of colon epithelial cell; part of colonic mucosa) PMID:19535783
- SLC6A6 (solute carrier family 6 member 6): located in, IDA (part of retinal pigment epithelial cell) PMID:31791063
- SLC47A1: located in, IDA (part of retinal pigment epithelial cell) PMID:31791063
- SLCO1B3: is active in, IBA | located in, EXP PMID:10779507; IEA
- TESC: located in, NAS PMID:30287853; NAS PMID:34108458; NAS PMID:35613257
- LIN7B: located in, EXP PMID:11742811; EXP PMID:12967566; IEA
- NKD2: located in, IDA PMID:17553928
- SLC22A7: located in, EXP PMID:12023506; IDA PMID:25904762; IDA (part of proximal convoluted tubule) PMID:27053689; IEA
- SLC4A7: is active in, IBA | located in, IDA (part of loop of Henle; part of kidney loop of Henle medullary thick ascending limb epithelial cell) PMID:17715183; IDA (part of crypt of Lieberkuhn of duodenum; part of intestinal villus of duodenum) PMID:17715183; ISS; IEA
- CLDN7 (claudin 7): located in, EXP PMID:16054130; IEA
- TSHR: located in, IDA PMID:11847099; IEA
- SLC22A6: located in, IDA PMID:15037815; IDA (part of proximal convoluted tubule) PMID:27053689; IDA (part of epithelial cell of proximal tubule) PMID:9887087; IDA PMID:9887087; 1 more
- ABCC5: is active in, IBA | located in, IDA (part of epithelial cell) PMID:10840050; EXP PMID:24836561; IDA (part of retinal pigment epithelial cell) PMID:31791063; IEA; 1 more
- ATP7A: located in, IDA PMID:16397091
- CLDN1 (claudin 1): located in, IDA PMID:20375010; IEA
- SLC6A9: located in, IDA (part of intestinal villus of ileum) PMID:11159884
- NOD1: located in, IDA PMID:19043560; IEA
- SLC9A1: located in, NAS PMID:30287853; NAS PMID:34108458; ISS; IEA
- CLDN19: located in, IDA PMID:16427635
- SLC30A1 (solute carrier family 30 member 1): located in, IDA PMID:31471319; IEA
- TRPC4: located in, IDA PMID:19996314
- ANK2: located in, IDA PMID:15611082; IEA
- CD1D: located in, EXP PMID:9973405; IEA
- ABCC10: located in, IDA PMID:23087055; IEA
- SLC2A9: located in, EXP PMID:14739288; EXP PMID:24409316; IEA
- PDZD11: is active in, IBA | located in, IDA PMID:12763866
- STX4: located in, IDA PMID:16339081; IEA
- SLC41A1: located in, IDA (part of epithelial cell; part of distal convoluted tubule) PMID:23661805; IEA
- CNNM2: located in, IMP PMID:21397062; IEA
- NOD2 (nucleotide binding oligomerization domain containing 2): located in, IDA PMID:16203728; EXP PMID:17355968; IEA
- ERBB2: located in, IDA PMID:12646923; IEA
- PDPN: is active in, IBA | located in, IDA PMID:14978162; IEA
- B4GALT1: located in, IDA PMID:3917437
- ATP6V1B1: located in, ISS; IEA; ISS PMID:14585495
- SLC9A3: located in, NAS PMID:35613257
- ANK1: located in, NAS PMID:12409278
- CEACAM5: located in, IDA PMID:15052268
- BSG: located in, EXP PMID:17267690; IEA
- ABCC4: is active in, IBA | located in, EXP PMID:11106685; EXP PMID:12883481; IDA (part of choroid plexus epithelial cell) PMID:25986174; IDA (part of retinal pigment epithelial cell) PMID:31791063; 1 more | part of, IDA PMID:24130369
- FLOT1: located in, IDA (part of enterocyte) PMID:23983584
- BEST2: located in, EXP PMID:20407206; ISS; IEA
- ERBB3: located in, IDA PMID:12646923; IEA
- FLOT2: located in, IDA (part of enterocyte) PMID:23983584
- SLC7A5: located in, IEA; ISS (part of choroid plexus epithelial cell) PMID:18619525
- TGFA: located in, IDA PMID:17553928
- ATP2B2: located in, EXP PMID:12624087; IEA
- DSTYK: located in, IDA PMID:23862974; IEA
- SLC23A2: located in, IDA PMID:15993839; IDA PMID:18247577; IDA PMID:18417304; IDA PMID:19216494
- SLCO1B1: is active in, IBA | located in, EXP PMID:12196548; IEA
- ALPK2: colocalizes with, IMP PMID:28668886 | located in, IEA
- SLCO2B1: is active in, IBA | located in, EXP PMID:28408210; IEA
- SLC16A12: located in, ISS; IEA; ISS (part of proximal convoluted tubule) PMID:26376857
- SLC43A3: located in, IDA PMID:26455426; IEA
- TLR9 (toll like receptor 9): located in, IDA (part of intestinal epithelial cell) PMID:17128265
- EGFR: located in, IDA PMID:12646923; IEA
- CLCNKB: located in, IDA PMID:18776122; IEA
- EPCAM: is active in, IBA | located in, IDA PMID:18025791
- IDE: located in, IMP (part of endothelial cell of vascular tree; part of cerebral cortex endothelial cell; part of cell surface) PMID:16511862
- LDLR: located in, ISS (part of hepatocyte; part of hepatic sinusoid); ISS (part of obsolete absorptive cell; part of ileum); IEA
- ABCC3: is active in, IBA | located in, EXP PMID:10094960; EXP PMID:10359813; EXP PMID:15083066; IDA PMID:28408210; 1 more
- STX2: located in, IDA PMID:16339081
- LRP1: located in, IDA (part of capillary endothelial cell; part of brain endothelium) PMID:26005850
- MLC1: located in, IDA PMID:18165104
- SLC4A4 (solute carrier family 4 member 4): is active in, IBA | located in, IDA (part of corneal endothelium; part of corneal endothelial cell) PMID:12907161; IDA (part of epithelial cell) PMID:15273250; IMP PMID:15713912; IDA (part of epithelial cell) PMID:17182531; 2 more
- SLC22A8: located in, IDA PMID:15037815; IDA (part of proximal convoluted tubule) PMID:27053689; IDA (part of retinal pigment epithelial cell) PMID:31791063; IEA; 1 more
- ADRA2A: located in, TAS PMID:17655843
- SLC52A2 (solute carrier family 52 member 2): located in, IDA PMID:21854757
- ABCC6: is active in, IBA | located in, IDA PMID:12901863; IEA
- MYO1D: located in, ISS (part of intestinal villus)
- SLC40A1: is active in, IDA (part of intestinal epithelium) PMID:10882071; IBA | located in, IDA (part of duodenum; part of duodenal gland; part of jejunum; part of ileum) PMID:20019163; IDA PMID:29792530; ISS (part of duodenum); IEA
- SLC39A14 (solute carrier family 39 member 14): located in, IDA PMID:31028174; IDA PMID:31699897; IEA
- FOLR1: located in, IDA (part of retinal pigment epithelial cell) PMID:10787414; IEA
- FRMPD2: is active in, IBA | located in, IDA PMID:19706687; IEA
- SPEF1 (sperm flagellar and cilia associated 1): located in, IDA PMID:31473225; IEA
- SLC16A3: is active in, IBA | located in, IDA PMID:21199217; IDA (part of retinal pigment epithelial cell) PMID:31791063; IEA
- SLC46A1: is active in, IDA PMID:19074442; IEA | located in, IDA (part of retinal pigment epithelial cell) PMID:31791063; IEA
- SLCO1C1: is active in, IBA | located in, IDA (part of choroid plexus epithelial cell) PMID:18687783; IEA
- TEK: located in, IDA (part of blood vessel endothelial cell) PMID:19424712
- PKD2 (polycystin 2, transient receptor potential cation channel): located in, EXP PMID:10770959; IEA
- SLC26A6: located in, IDA PMID:11087667; IEA
- SLC26A7: located in, IMP PMID:16524946; IDA PMID:30333321; IDA PMID:32119864; ISS; 1 more
- PLPP3: located in, IDA PMID:14527693; IEA
- KCNJ16: located in, IDA (part of collecting duct of renal tubule; part of renal connecting tubule; part of distal convoluted tubule) PMID:20651251; EXP PMID:24561201; IEA
- ABCC1: is active in, IBA | located in, IDA (part of retinal pigment epithelial cell) PMID:31791063; EXP PMID:9426231; ISS (part of choroid plexus epithelial cell); IEA; 1 more | part of, IDA PMID:24130369
- CADM1: located in, IEA; ISS PMID:12826663
- SLC22A3: located in, IDA PMID:15817714; IEA
- MYO1A: located in, IDA PMID:9858156
- TJP1: located in, IDA PMID:16427635
- RHCG: is active in, IBA | located in, IDA PMID:16928804
- AQP1: located in, IDA PMID:12766090; IDA PMID:12801959; IDA PMID:16133142; IDA PMID:16814974; 3 more
- SLC16A8: is active in, IBA | located in, IDA PMID:21199217; IMP PMID:21199217; IDA (part of retinal pigment epithelial cell) PMID:31791063; IEA
- SLC3A2: is active in, IBA | located in, IDA (part of retinal pigment epithelial cell) PMID:31791063; ISS; IEA
- KCNJ4: located in, IDA PMID:16855024
- HEPH: is active in, IDA PMID:17486601 | located in, IDA (part of duodenum; part of duodenal gland; part of jejunum; part of ileum) PMID:20019163; IEA
- GPIHBP1: located in, ISS; IEA; ISS PMID:20620994
- SLC38A1: located in, ISS (part of choroid plexus epithelial cell); IEA
- SLC17A5: located in, EXP PMID:22778404; IEA
- CAV1: located in, IDA PMID:16904002
- CHRM3: located in, EXP PMID:15870063; IEA
- C5AR1: is active in, IBA | located in, IDA PMID:22960554
- DLG1: is active in, IBA | located in, EXP PMID:12807908; IDA PMID:8922391; IEA
- SLC6A13: located in, ISS (part of proximal tubule); ISS; IEA
- SLC4A2: is active in, IBA | located in, EXP PMID:15184086; IEA
- SLC7A8 (solute carrier family 7 member 8): located in, EXP PMID:10391915; EXP PMID:10574970; IDA (part of proximal convoluted tubule) PMID:15918515; IDA PMID:15918515; 1 more
- TFRC (transferrin receptor): located in, IDA (part of CL:1000338) PMID:9990067
- SLC2A1: is active in, IBA | located in, IDA (part of retinal pigment epithelial cell) PMID:31791063; IEA; ISS (part of brain microvascular endothelial cell) PMID:18619525
- SLC29A4: located in, IDA (part of brain microvascular endothelial cell) PMID:26376205; IEA
- SLC22A9: located in, IDA PMID:17393504; IEA
- ANK3: located in, IDA PMID:15611082; IEA
- CXADR: is active in, IBA | located in, EXP PMID:11316797; IDA PMID:11316797; EXP PMID:12021372; EXP PMID:12297051; 3 more
- SLC16A1: is active in, IBA | located in, ISS; IEA; ISS (part of brain microvascular endothelial cell) PMID:18619525
- KCNJ10: located in, IDA (part of collecting duct of renal tubule; part of renal connecting tubule; part of distal convoluted tubule; part of thick ascending limb of loop of Henle) PMID:20651251; EXP PMID:24561201; IEA
- WASF2: located in, EXP PMID:30250061; IEA
- CLCN2: located in, IDA PMID:16155254; IEA
- SLC52A1: located in, IDA PMID:21854757
- ERBB4: located in, IDA PMID:12646923; IEA
- SLC22A1: located in, IDA PMID:12719534; TAS; IEA
- ENPP1: located in, EXP PMID:11598187; NAS PMID:9553761; IEA
- UMOD: located in, IDA PMID:20798515; IDA PMID:7028707; IEA
- ATP7B: colocalizes with, IDA PMID:15269005
- TGFBR3: located in, TAS
- SLC16A10: is active in, IBA | located in, IDA (part of proximal convoluted tubule) PMID:15918515; TAS PMID:15918515; ISS; IEA
- CHP2: located in, NAS PMID:34108458; NAS PMID:35613257
- ANXA2: located in, ISS (part of obsolete absorptive cell; part of ileum); IEA
- SLC39A8: located in, IDA PMID:31699897; IEA
- SLC4A1: is active in, IBA | located in, IDA PMID:12539048; IDA PMID:14734552; EXP PMID:7506871; IEA
- SLC13A3: located in, IDA (part of proximal convoluted tubule; part of renal principal cell) PMID:27053689
- KCNQ1: located in, IDA PMID:21228319; IDA PMID:21957902; IEA
- MARVELD2: located in, IDA (existence overlaps bicellular tight junction assembly) PMID:23073616
- PKD1: located in, IDA PMID:10770959
- RHBG: located in, IDA PMID:15611082; IDA PMID:18635543; IEA; ISS PMID:12595489
- SLC12A2: is active in, TAS PMID:7629105 | located in, IEA
- BSND: is active in, IBA | located in, IDA PMID:18776122; ISS; IEA
- SLC35G1: is active in, IDA PMID:39508819 | located in, IEA
- SLC7A7: located in, IDA PMID:15756301; IEA
- CDH17: located in, IDA (part of colon) PMID:15279905
- SLCO3A1: is active in, IBA | located in, EXP PMID:16971491; EXP PMID:36120371; IDA PMID:36120371; IEA
- ERBIN (erbb2 interacting protein): located in, IDA PMID:16203728; IEA

Genes annotated directly: is active in, IBA (17):
- SLCO4A1 (solute carrier organic anion transporter family member 4A1)
- TACSTD2 (tumor associated calcium signal transducer 2)
- SLCO6A1 (solute carrier organic anion transporter family member 6A1)
- C5AR2 (complement C5a receptor 2)
- AQP7 (aquaporin 7)
- SLCO2A1 (solute carrier organic anion transporter family member 2A1)
- SLC16A5 (solute carrier family 16 member 5)
- AQP7B (aquaporin 7B)
- CD44 (CD44 molecule (IN blood group))
- SLCO1B7 (solute carrier organic anion transporter family member 1B7 (putative))
- LRRC7 (leucine rich repeat containing 7)
- SLCO1A2 (solute carrier organic anion transporter family member 1A2)
- VSIG1 (V-set and immunoglobulin domain containing 1)
- SLCO5A1 (solute carrier organic anion transporter family member 5A1)
- AQP10 (aquaporin 10)
- SLCO1B3-SLCO1B7 (SLCO1B3-SLCO1B7 readthrough)
- CFTR (CF transmembrane conductance regulator)

Genes annotated directly: located in, IEA (39):
- DSP (desmoplakin)
- ATP2B4 (ATPase plasma membrane Ca2+ transporting 4)
- CASR (calcium sensing receptor)
- ATP12A (ATPase H+/K+ transporting non-gastric alpha2 subunit)
- CDH16 (cadherin 16)
- PROM2 (prominin 2)
- DAG1 (dystroglycan 1)
- ADORA1 (adenosine A1 receptor)
- VANGL2 (VANGL planar cell polarity protein 2)
- CDH2 (cadherin 2)
- A0ABB0MV19
- HSP90AA1 (heat shock protein 90 alpha family class A member 1)
- ITGA3 (integrin subunit alpha 3)
- MSN (moesin)
- PALM (paralemmin)
- FXYD2 (FXYD domain containing ion transport regulator 2)
- STXBP3 (syntaxin binding protein 3)
- ATP1B1 (ATPase Na+/K+ transporting subunit beta 1)
- CTNNA2 (catenin alpha 2)
- MUC20 (mucin 20, cell surface associated)
- P2RY1 (purinergic receptor P2Y1)
- CD38 (CD38 molecule)
- ITGA6 (integrin subunit alpha 6)
- STK39 (serine/threonine kinase 39)
- HCN1 (hyperpolarization activated cyclic nucleotide gated potassium channel 1)
- EPPK1 (epiplakin 1)
- CA9 (carbonic anhydrase 9)
- GM2A (ganglioside GM2 activator)
- LIN7C (lin-7 cell polarity scaffold C)
- CA12 (carbonic anhydrase 12)
- SLC8A2 (solute carrier family 8 member A2)
- ABCA1 (ATP binding cassette subfamily A member 1)
- S100G (S100 calcium binding protein G)
- MAP4K2 (mitogen-activated protein kinase kinase kinase kinase 2)
- MEGF11 (multiple EGF like domains 11)
- MAP7 (microtubule associated protein 7)
- CA14 (carbonic anhydrase 14)
- CNNM4 (cyclin and CBS domain divalent metal cation transport mediator 4)
- CLDN8 (claudin 8)

Genes annotated directly: is active in, IBA | located in, ISS; IEA (10):
- AQP3 (aquaporin 3 (Gill blood group))
- AQP4 (aquaporin 4)
- AQP9 (aquaporin 9)
- LIN7A (lin-7 cell polarity scaffold A)
- SLC10A1 (solute carrier family 10 member 1)
- SLC16A7 (solute carrier family 16 member 7)
- SLC4A10 (solute carrier family 4 member 10)
- SLC4A5 (solute carrier family 4 member 5)
- SLC4A8 (solute carrier family 4 member 8)
- SLC4A9 (solute carrier family 4 member 9)

Genes annotated directly: is active in, IBA | located in, IEA (7):
CASK, SCRIB, NUMB, CA11, MTTP, SLCO4C1, HPGD

Genes annotated directly: located in, ISS; IEA (42):
ABCA8, ADCY8, ANXA1, AQP2, AQP8, ATP1A1, ATP1B3, ATP2B1, ATP2C2, ATP6V0A4, AURKA, CALHM1, CALHM3, CD300LG, CLCNKA, DIO1, FXYD4, FXYD5, IQGAP1, KCNC2, NEDD9, ORAI1, OTOF, PIANP, RAB17,
SCTR, SLC12A6, SLC14A1, SLC16A6, SLC22A2, SLC26A1, SLC26A11, SLC26A5, SLC31A1, SLC38A3, SLC39A5, SLC43A2, SLC5A3, SLC6A12, SLC9A4, SLC9B2, SPTBN4

Genes annotated directly: located in, ISS (7):
- PDGFB (platelet derived growth factor subunit B)
- EZR (ezrin)
- DISP1 (dispatched RND transporter family member 1)
- PTH1R (parathyroid hormone 1 receptor)
- ANXA13 (annexin A13)
- EPB41 (erythrocyte membrane protein band 4.1)
- NAIP (NLR family apoptosis inhibitory protein)

Shown not to apply (2):
- ABCB11 (ATP binding cassette subfamily B member 11): located in, ISS
- CA4 (carbonic anhydrase 4): located in, IDA PMID:17409381

Complexes and other annotated entities (9):
- Sodium/proton exchanger complex, NHE1-CHP2 variant: located in, NAS PMID:34108458
- Sodium/proton exchanger complex, NHE3-CHP3 variant: located in, NAS PMID:35613257
- Sodium/proton exchanger complex, NHE2-CHP2 variant: located in, NAS PMID:34108458
- Sodium/proton exchanger complex, NHE2-CHP3 variant: located in, NAS PMID:34108458
- Sodium/proton exchanger complex, NHE2-CHP1 variant: located in, NAS PMID:34108458
- Sodium/proton exchanger complex, NHE3-CHP2 variant: located in, NAS PMID:35613257
- Sodium/proton exchanger complex, NHE3-CHP1 variant: located in, NAS PMID:35613257
- Sodium/proton exchanger complex, NHE1-CHP1 variant: located in, NAS PMID:34108458
- Sodium/proton exchanger complex, NHE1-CHP3 variant: located in, NAS PMID:30287853
